Gene list: trangenic
Species: Homo sapiens
Database: Harmonizome dataset GeneRIF Biological Term Annotations
Set type: biological term
Association: gene-biological term associations from literature-supported statements describing functions of genes
Measurement: association by literature curation

Genes (10):
- HLA-A (major histocompatibility complex, class I, A)
- REN (renin)
- CHRM4 (cholinergic receptor muscarinic 4)
- IL18BP (interleukin 18 binding protein)
- FTL (ferritin light chain)
- SOCS1 (suppressor of cytokine signaling 1)
- SOX4 (SRY-box transcription factor 4)
- NR4A2 (nuclear receptor subfamily 4 group A member 2)
- AGT (angiotensinogen)
- IFNA1 (interferon alpha 1)
